Cell type: B1 cell, Bone marrow
Species: Mus musculus
Database: CellMarker 2.0
Cell Ontology: CL:0000819
Papers: Diversification and CXCR4-Dependent Establishment of the Bone Marrow B-1a Cell Pool Governs Atheroprotective IgM Production Linked to Human Coronary Atherosclerosis. Circulation research 2019 (PMID 31549940)
Tissue: Bone marrow
Condition: normal

Marker genes (4):
- Cd5 (CD5 antigen): experiment (PMID 31549940)
- Ms4a1 (membrane-spanning 4-domains, subfamily A, member 1): review (PMID 31549940)
- Spn (sialophorin): review (PMID 31549940)
- Cd27 (CD27 antigen): review (PMID 31549940)
